lysosome organization (GO:0007040)
Danio rerio, FishEnrichr library GO Biological Process 2018

Set type: genes annotated to a Gene Ontology biological process

Genes (12):
- aktip (akt interacting protein)
- atp6v0a1a (ATPase H+ transporting V0 subunit a1a)
- cln3 (CLN3 lysosomal/endosomal transmembrane protein, battenin)
- cln6a (CLN6 transmembrane ER protein a)
- cln6b (CLN6 transmembrane ER protein b)
- clvs2 (clavesin 2)
- fhip1b (FHF complex subunit HOOK interacting protein 1B)
- gnptab (N-acetylglucosamine-1-phosphate transferase subunits alpha and beta)
- hook1 (hook microtubule tethering protein 1)
- tmem175 (transmembrane protein 175)
- vps11 (VPS11 core subunit of CORVET and HOPS complexes)
- vps18 (VPS18 core subunit of CORVET and HOPS complexes)
